Organism: Caenorhabditis elegans
Source: Alliance of Genome Resources disease annotations
Evidence codes: IEA electronic annotation

Associated genes (18):
- cyp-13A10 (Putative cytochrome P450 CYP13A10): marker via orthology, IEA based on Tbxas1 (Rno)
- srp-2 (Serpin domain-containing protein): implicated via orthology, IEA based on AGT (Hsa)
- cyp-13A12 (Cytochrome P450): marker via orthology, IEA based on Tbxas1 (Rno)
- cyp-13B1 (Putative cytochrome P450 cyp-13B1): marker via orthology, IEA based on Tbxas1 (Rno)
- cyp-13A8 (Putative cytochrome P450 CYP13A8): marker via orthology, IEA based on Tbxas1 (Rno)
- cyp-13A5 (Putative cytochrome P450 CYP13A5): marker via orthology, IEA based on Tbxas1 (Rno)
- cyp-13A7 (Putative cytochrome P450 CYP13A7): marker via orthology, IEA based on Tbxas1 (Rno)
- cyp-13A1 (Putative cytochrome P450 CYP13A1): marker via orthology, IEA based on Tbxas1 (Rno)
- cyp-13A2 (Putative cytochrome P450 CYP13A2): marker via orthology, IEA based on Tbxas1 (Rno)
- cyp-13A3 (Putative cytochrome P450 CYP13A3): marker via orthology, IEA based on Tbxas1 (Rno)
- srp-7 (Serpin domain-containing protein): implicated via orthology, IEA based on AGT (Hsa)
- cyp-13A11 (Cytochrome P450): marker via orthology, IEA based on Tbxas1 (Rno)
- cyp-13B2 (Cytochrome P450): marker via orthology, IEA based on Tbxas1 (Rno)
- cyp-13A6 (Putative cytochrome P450 CYP13A6): marker via orthology, IEA based on Tbxas1 (Rno)
- cyp-13A4 (Putative cytochrome P450 CYP13A4): marker via orthology, IEA based on Tbxas1 (Rno)
- cyp-25A2 (Cytochrome P450): marker via orthology, IEA based on Tbxas1 (Rno)
- srp-6 (Serpin domain-containing protein): implicated via orthology, IEA based on AGT (Hsa)
- srp-8 (Serpin domain-containing protein): implicated via orthology, IEA based on AGT (Hsa)

Further genes annotated to more specific terms (3):
- K03B8.6 (uncharacterized protein)
- cri-2 (Putative metalloproteinase inhibitor tag-225)
- dbl-1 (Protein dbl-1)

Disease: hydronephrosis
An urinary system disease that is characterized by swelling of one or both kidneys due to incomplete voiding of urine.
Identifier: DOID:11111
Synonyms: hydronephroses
Parent terms: is a urinary tract obstruction; is a kidney disease
Child terms with annotated genes: congenital anomalies of the kidney and urinary tract 2 (3)
